Organism: Rattus norvegicus
Source: Gene Ontology annotations
Aspect: cellular component
Evidence codes: IBA biological aspect of ancestor; IEA electronic annotation; ISO sequence orthology

Genes annotated directly (4):
- Atf1: part of, IBA
- Crem (cAMP responsive element modulator): part of, IBA
- Creb1 (cAMP responsive element binding protein 1): part of, IBA; IEA; ISO
- Atf4: part of, IBA; IEA; ISO

GO term: ATF4-CREB1 transcription factor complex
Transcription factor complex consisting of ATF4 and CREB1 subunits that is capable of binding to cAMP response element (CRE) (consensus: 5'-GTGACGT[AC][AG]-3') as part of the positive regulation of transcription. Regulatory targets include the GRP78 (HSPA5) promoter in humans, whose activation by this complex is part of the ER stress response pathway.
Identifier: GO:1990589
Parent terms: is a RNA polymerase II transcription regulator complex
